CRD-mediated mRNA stabilization
Xenopus tropicalis, Gene Ontology annotations

An mRNA stabilization process in which one or more RNA-binding proteins associate with a sequence in the open reading frame called the coding region instability determinant (CRD).

Identifier: GO:0070934
Synonyms: coding region determinant-mediated mRNA stabilization
Parent terms: is a mRNA stabilization
Aspect: biological process
Evidence codes: IBA biological aspect of ancestor

Genes annotated directly (3):
- csde1 (cold shock domain containing E1): involved in, IBA
- igf2bp3 (insulin like growth factor 2 mRNA binding protein 3): involved in, IBA
- syncrip (synaptotagmin binding cytoplasmic RNA interacting protein): involved in, IBA
